protein-RNA complex assembly
Mus musculus, Gene Ontology annotations

The aggregation, arrangement and bonding together of proteins and RNA molecules to form a ribonucleoprotein complex.

Identifier: GO:0022618
Synonyms: ribonucleoprotein complex assembly; RNA-protein complex assembly; RNP complex assembly
Parent terms: is a protein-containing complex assembly; is a protein-RNA complex organization; part of ribonucleoprotein complex biogenesis
Child terms with annotated genes: ribosomal large subunit assembly (32); ribosomal small subunit assembly (24); spliceosomal complex assembly (293); mRNA branch site recognition (48); generation of catalytic spliceosome for first transesterification step (2); generation of catalytic spliceosome for second transesterification step (2); formation of quadruple SL/U4/U5/U6 snRNP (792); spliceosomal snRNP assembly (853); spliceosome conformational change to release U4 (or U4atac) and U1 (or U11) (1); spliceosomal conformational changes to generate catalytic conformation (5); small nucleolar ribonucleoprotein complex assembly (12); formation of translation preinitiation complex (8); formation of cytoplasmic translation initiation complex (15); mRNA splice site recognition (221); small-subunit processome assembly (3); 90S preribosome assembly (1); RISC complex assembly (12); assembly of large subunit precursor of preribosome (1); telomerase holoenzyme complex assembly (6)
Aspect: biological process
Further genes annotated only to more specific terms: 1224
Evidence codes: IDA direct assay; IEA electronic annotation; IMP mutant phenotype; ISO sequence orthology; ISS sequence or structural similarity

Genes annotated directly (5):
- Ckap5 (cytoskeleton associated protein 5): acts upstream of or within, IDA (occurs in hippocampal neuron) PMID:23936366; IMP (occurs in hippocampal neuron; occurs in dendrite) PMID:23936366
- Snrpf (small nuclear ribonucleoprotein polypeptide F): involved in, IEA
- Strap (serine/threonine kinase receptor associated protein): involved in, IMP (part of alternative mRNA splicing, via spliceosome; part of cell differentiation; part of anatomical structure development; occurs in neuron; has output U2 snRNP) PMID:33230114; IEA
- Shq1 (SHQ1 homolog (S. cerevisiae)): involved in, ISS; IEA; ISO
- Chaer1 (cardiac hypertrophy associated epigenetic regulator 1): involved in, IMP PMID:27618650
